PCGF2
Homo sapiens, miEAA, miRTarBase mature

microRNAs (20):
hsa-miR-33a-5p, hsa-miR-384, hsa-miR-548at-3p, hsa-miR-1277-5p, hsa-miR-548aa, hsa-miR-3685, hsa-miR-548t-3p, hsa-miR-5011-5p, hsa-miR-190a-3p, hsa-miR-548ap-3p, hsa-miR-296-3p, hsa-miR-337-3p, hsa-miR-493-5p, hsa-miR-202-5p, hsa-miR-548as-3p, hsa-miR-5580-3p, hsa-miR-548ay-3p, hsa-miR-3163, hsa-miR-340-5p, hsa-miR-21-5p
